Disease: neurofibrosarcoma
Species: Mus musculus
Database: Rat Genome Database disease ontology annotations
Description: A malignant tumor that arises from small cutaneous nerves, is locally aggressive, and has a potential for metastasis. Characteristic histopathologic features include proliferating atypical spindle cells with slender wavy and pointed nuclei, hypocellular areas, and areas featuring organized whorls of fibroblastic proliferation. The most common primary sites are the extremities, retroperitoneum, and trunk. These tumors tend to present in childhood, often in association with NEUROFIBROMATOSIS 1. (From DeVita et al., Cancer: Principles & Practice of Oncology, 5th ed, p1662; Mayo Clin Proc 1990 Feb;65(2):164-72)
Identifier: DOID:3512
Synonyms: neurofibrosarcomas; neurogenic sarcoma; neurogenic sarcomas; neurosarcoma
Parent terms: is a fibrosarcoma; is a neurofibroma
Evidence codes: IMP mutant phenotype; ISO sequence orthology

Genes annotated directly (4):
- Kdr (kinase insert domain protein receptor): IMP PMID:10554031
- Mxi1 (MAX interactor 1, dimerization protein): ISO from ClinVar; ISO PMID:10470286
- Nras (Nras proto-oncogene, GTPase): ISO from CTD PMID:16239399
- Vegfa (vascular endothelial growth factor A): ISO PMID:10554031
